# nub (nubbin)

Organism: Drosophila melanogaster
Source: TFLink, small-scale evidence

Targets (1):
- vg (vestigial): DNase I footprinting,inferred by curator [ORegAnno,REDfly]; PMID 20965965, 26578589, 9665883
